Curated Gene Ontology annotations of one organism
Evidence codes: ISS sequence or structural similarity

host cell cytoplasm (cellular component, GO:0030430)
- PA (Protein PA-X): located in, ISS

host cell nucleus (cellular component, GO:0042025)
- PA: located in, ISS

Organism: Influenza A virus (A/nt/60/1968(H3N2))
